microRNA set: ZMAT2
Species: Homo sapiens
Database: miEAA, miRTarBase mature

microRNAs (23):
hsa-miR-5693, hsa-miR-6499-3p, hsa-miR-186-5p, hsa-miR-6895-5p, hsa-miR-4662a-5p, hsa-miR-4284, hsa-miR-24-3p, hsa-miR-4786-5p, hsa-miR-4666a-3p, hsa-miR-6864-3p, hsa-miR-548c-3p, hsa-miR-4684-5p, hsa-miR-3675-3p, hsa-miR-3672, hsa-miR-764, hsa-miR-338-5p, hsa-miR-6849-3p, hsa-miR-4726-5p, hsa-miR-769-5p, hsa-miR-4640-5p, hsa-miR-143-5p, hsa-miR-7977, hsa-miR-6771-3p
